positive regulation of vascular associated smooth muscle cell migration
Homo sapiens, miEAA, miRPathDB GO Biological process mature

microRNAs (3):
- hsa-miR-143-3p
- hsa-miR-140-5p
- hsa-miR-26b-5p
